# tRNA (guanine) methyltransferase activity

Organism: Homo sapiens
Source: Harmonizome dataset GO Molecular Function Annotations 2025
Set type: molecular function
Association: gene-molecular function associations from curated gene annotations
Measurement: association by literature curation

Catalysis of the reaction: S-adenosyl-L-methionine + tRNA = S-adenosyl-L-homocysteine + tRNA containing methylguanine. (Gene Ontology, GO_0016423)

Genes (10):
TRMU, TRMT10A, TARBP1, THUMPD2, TRMT10C, THUMPD3, METTL1, TRMT10B, TRMT11, FTSJ1

Link: http://amigo.geneontology.org/amigo/term/GO:0016423
